Organism: Mus musculus
Source: miEAA, miRTarBase mature

microRNAs (8):
mmu-miR-185-5p, mmu-miR-200a-3p, mmu-miR-203-5p, mmu-miR-324-3p, mmu-miR-434-3p, mmu-miR-680, mmu-miR-690, mmu-miR-9-5p

microRNA set: Ctnnb1
